Glutamate receptor ionotropic NMDA 2A (NMDAR2A)
Therapeutic Target Database, successful target

Gene: GRIN2A
Synonyms: NR2A; NMDA receptor NR2A; N-methyl D-aspartate receptor subtype 2A; HNR2A; Glutamate receptor ionotropic, NMDA 2A; Glutamate [NMDA] receptor subunit epsilon-1; GluN2A
Class: Glutamate-gated ion channel
Function: Channel activation requires binding of the neurotransmitter glutamate to the epsilon subunit, glycine binding to the zeta subunit, plus membrane depolarization to eliminate channel inhibition by Mg(2+). Sensitivity to glutamate and channel kinetics depend on the subunit composition; channels containing GRIN1 and GRIN2A have higher sensitivity to glutamate and faster kinetics than channels formed by GRIN1 and GRIN2B. Contributes to the slow phase of excitatory postsynaptic current, long-term synaptic potentiation, and learning. Component of NMDA receptor complexes that function as heterotetrameric, ligand-gated ion channels with high calcium permeability and voltage-dependent sensitivity to magnesium.

Drugs by highest clinical status
Approved: Glycine (antagonist)
Phase 1: NBQX (inhibitor)
Discontinued in Phase 2: YM-90K (inhibitor)
Terminated: RPR-104632 (inhibitor); L-698532 (inhibitor); L-695902 (inhibitor); L-701324 (inhibitor); L-687414 (inhibitor); MDL-105519 (inhibitor); DIZOCILPINE (inhibitor); L-698544 (inhibitor); L-689560 (antagonist); SPERMINE (inhibitor)
Investigative: TCN-201 (modulator (allosteric modulator)); MDL 100,453 (antagonist); Tenocyclidine (antagonist); NVP-AAM077 (antagonist); Conantokin-R (inhibitor); 4-Bromo-3-hydroxy-1H-quinolin-2-one (inhibitor); H-Gly-dmP-Glu-OH (inhibitor); (R)-2-Amino-7-phosphono-heptanoic acid (inhibitor); 3-Hydroxy-7-nitro-1H-benzo[b]azepine-2,5-dione (inhibitor); TRANSTORINE (inhibitor); 3-Hydroxy-8-methyl-1H-benzo[b]azepine-2,5-dione (inhibitor); 4-[2-(5-Phenyl-pentylamino)-ethyl]-phenol (inhibitor); Nle-Pro-Glu (inhibitor); Ala-Pro-Glu (inhibitor); N,N'-Bis-(4-ethyl-phenyl)-guanidine (inhibitor); 8-Bromo-3-hydroxy-1H-benzo[b]azepine-2,5-dione (inhibitor); Phe-Pro-Glu (inhibitor); 4-[3-(4-Phenyl-butylamino)-propyl]-phenol (inhibitor); 4-[2-(6-Phenyl-hexylamino)-ethyl]-phenol (inhibitor); N,N'-Bis-(4-isopropyl-phenyl)-guanidine (inhibitor); 6,7-Dichloro-3-hydroxy-1H-quinazoline-2,4-dione (inhibitor); H-Gly-D-dmP-Glu-OH (inhibitor); 6-Chloro-1,4-dihydro-quinoxaline-2,3-dione (inhibitor); 8-Ethyl-3-hydroxy-1H-benzo[b]azepine-2,5-dione (inhibitor); (+)-HA966 (agonist); (R)-2-Amino-5-phosphono-pentanoic acid (inhibitor); 4-[3-(5-Phenyl-pentylamino)-propyl]-phenol (inhibitor); Gly-Pip-Glu (inhibitor); 4-Bromo-5,7-dichloro-3-hydroxy-1H-quinolin-2-one (inhibitor); N,N'-Bis-(4-butoxy-phenyl)-guanidine (inhibitor); 5,7-Dichloro-3-hydroxy-1H-quinazoline-2,4-dione (inhibitor); 4-Chloro-3-hydroxy-1H-quinolin-2-one (inhibitor); 4,5,7-Trichloro-3-hydroxy-1H-quinolin-2-one (inhibitor); 6-Nitro-1,4-dihydro-quinoxaline-2,3-dione (inhibitor); N-(2-methoxybenzyl)cinnamamidine (inhibitor); 3-Hydroxy-6-methyl-1H-benzo[b]azepine-2,5-dione (inhibitor); 5,7-Dichloro-4-hydroxy-3-phenyl-1H-quinolin-2-one (inhibitor); 8-Fluoro-3-hydroxy-1H-benzo[b]azepine-2,5-dione (inhibitor); AP-7 (inhibitor); Gly-Hyp-Glu (inhibitor); 5,7-Dinitro-1,4-dihydro-quinoxaline-2,3-dione (inhibitor); PHENCYCLIDINE (inhibitor); 3-Benzoyl-7-chloro-4-hydroxy-1H-quinolin-2-one (inhibitor); 4-hydroxy-5-phenylthieno[2,3-b]pyridin-6(7H)-one (inhibitor); N,N'-Bis-(4-butyl-phenyl)-guanidine (inhibitor); (D)-Ala-Pro-Glu (inhibitor); 3-Hydroxy-1H-benzo[b]azepine-2,5-dione (inhibitor); Gly-Amp-Glu (inhibitor); N,N'-Bis-(4-sec-butyl-phenyl)-guanidine (inhibitor); Benzyl 4-aminobutyl(3-aminopropyl)carbamate (inhibitor); 8-Chloro-3-hydroxy-1H-benzo[b]azepine-2,5-dione (inhibitor); 4-[2-(4-Phenyl-butylamino)-ethyl]-phenol (inhibitor); 3-phenyl-4-hydroxyquinolin-2(1H)-one (inhibitor); N,N'-Bis-(4-hexyl-phenyl)-guanidine (inhibitor); Gly-b7Pro-Glu (inhibitor); N1-dansyl-spermine (blocker (channel blocker)); 4,6-Dichloro-1H-indole-2-carboxylic acid (inhibitor); d-CCPene (antagonist); UBP141 (antagonist); LY233053 (antagonist)
Investigative: d-AP5 (antagonist); [3H]CPP (antagonist); 1,3-ditolylguanidine (inhibitor); RPR-118723 (inhibitor); 7-chloro-3-hydroxyquinazoline-2,4-dione (inhibitor); 2-Methylamino-succinic acid(NMDA) (inhibitor); [3H]MDL105519 (antagonist); [3H]CGP39653 (antagonist); homoquinolinic acid (agonist); [3H]dizocilpine (blocker (channel blocker)); CGP61594 (antagonist); (RS)-(tetrazol-5-yl)glycine (agonist); [3H]CGS19755 (antagonist); L-aspartic acid (agonist); DNQX (inhibitor); D-aspartic acid (agonist)
